Organism: Xenopus laevis
Source: Gene Ontology annotations
Aspect: biological process
Evidence codes: IEA electronic annotation

Genes annotated directly (2):
- slc5a3.S (solute carrier family 5 member 3 S homeolog): acts upstream of or within, IEA
- slc5a3.L (solute carrier family 5 member 3 L homeolog): acts upstream of or within, IEA

GO term: myo-inositol transport
The directed movement of myo-inositol into, out of or within a cell, or between cells, by means of some agent such as a transporter or pore. Myo-inositol is 1,2,3,4,5/4,6-cyclohexanehexol, a growth factor for animals and microorganisms.
Identifier: GO:0015798
Synonyms: vitamin Bh transport
Parent terms: is a organic hydroxy compound transport
